Organism: Homo sapiens
Source: ChEA3 tissue library, muscle
Content: genes co-expressed with the factor in samples of this tissue

Co-expressed genes (300):
PAPOLB, LPO, TPM3P9, TEDDM1, DYNAP, ZNF571, CFL1P1, CYP4A22, GOLGA2P5, MAGI2, ACSBG1, FMO9P, DDHD1, USP26, RP11-646I6.3, USH2A, ZNF660, ZNF224, RP11-444E17.6, CHMP1B2P, CCDC30, TMPRSS3, CLLU1, SPTLC3, GCSAML,
TESPA1, SMAD2, ZPBP2, FCRL3, CHP2, TTC34, ST18, OR1AB1P, ZNF37BP, RNASE9, ADH4, C4BPB, AC005307.3, LCLAT1, CPN2, TIGD1, AP000705.8, ATXN3, CTD-2311M21.2, PDE6A, ZDHHC15, FCRL5, ERVW-1, INTU, EFCAB5,
CFAP69, CYP46A1, ACTR3BP2, ANKUB1, ZNF426, PRDM5, ZNF965P, C12orf76, ZNF480, THAP12P5, ZNF733P, ARMC3, ABHD12B, CCDC169, NOPCHAP1, GOLGA2P11, B4GALNT2, CTAGE16P, FMO5, IGFL4, SULT1C5P, CYLC2, IQCF3, DYDC2, MMS22L,
TERB2, CEP43, IRAK1BP1, SLC5A12, EFCAB12, CTC-499B15.1, ZNF780A, PUS7L, RP11-1E11.2, DMRT1, SPATA16, LRRK1, PRDM7, ZNF562, SLC14A2, FBXO15, FCRL4, GVQW1, SUCLG2P4, TSPAN19, ANXA13, ZNF37A, RP11-618I10.2, CHIAP2, TPH2,
MTND5P27, GABRR3, PGBD2, DNAH7, SRD5A1, GLB1L3, RP11-749H20.3, MTRFR, FRG2DP, WDR93, CLN5, CLEC6A, RP11-626K17.5, TAAR2, RP11-169L17.3, TENT5D, SCML4, GK2, TRAPPC3L, CTD-2554C21.2, OPRM1, ZNF225, TEX9, FOXL2NB, MUC7,
CFHR4, FGF13, NIBAN3, TMC2, EFHC1, CCDC122, ERVFRD-1, POU5F2, SLC27A5, RP11-59E19.3, NXNL2, ZNF470, RP11-203I2.2, MTCYBP15, ADAM32, TMPRSS11A, FBXO24, CYLC1, ACSM2A, RP11-64C12.3, REDIC1, SFT2D2, SIGLEC8, OLA1P3, FSHB,
RAD51D, AP3B2, FAM228B, TRPC5, SLC17A3, TOPORSLP, RSU1P2, KLHL6, GALR1, ZSCAN30, ATP5F1AP10, ZC3H11D, AP002962.1, KYNU, G6PC2, CCDC144A, USP9YP3, STK33, XRCC2, ZNF347, RP1-274L7.4, CCDC125, ZNF519, SERPINI2, KLRD1,
USP8P1, LECT2, AC073065.3, TOGARAM2, NPAP1, RP6-22P16.1, SERPINA10, CD226, RP11-536C10.3, KIAA1328, RP11-448K10.1, ACSM2B, PLEKHD1, ODF2L, FAM227A, UGT1A1, HELB, TTLL9, FAM111B, LARP1BP1, SLFN12L, RPAP2, RP11-545J16.1, SLC5A8, TTLL2,
ZKSCAN3, UGT2B29P, ZNF471, ZNF812P, VN1R92P, CNGB3, ALG11, MARK2P11, GALNTL5, DPY19L2P2, GXYLT1P3, SZT2, INO80C, SCN1A, DELEC1, CDKL5, AL023806.1, SPATA6L, PHACTR3, CYB5R4, GSTO2, AKR1B15, RGSL1, HLA-DQA1, TBC1D32,
HHLA1, PLA2G4D, ZNF200, CSPG4P12, GOLGA6L7, B3GAT1, ADGRG4, FAM3B, NME7, NAPG, AE000660.4, ZNF382, PPP5D1P, XKR4, ZNF611, KCNV1, CYP7A1, CSMD3, SCD5, SPEF2, ZNF773, C12orf60, TSEN2P1, TMEM232, ADGRF1,
CCDC171, THUMPD1, XAF1, RGS13, RP11-124L9.2, FAM47E, SLC22A25, CYP2E1, ANKEF1, POU2AF1, FRK, WTIP, NPFFR1, NUDT16L2P, IL5RA, ZNF675, SLC30A8, HINFP, OPHN1, SHC4, ANKRD36BP2, CCDC148, RPS4XP5, SRRM4, FLVCR1,
OR2H1, FSIP2, AC152010.1, KATNAL2, PCDHA4, MAB21L3, AC000374.1, ATP10B, HMGB4, ZNF355P, MTND4P27, OR5AM1P, GAD2, C8orf34, HSD17B2, SLCO1B1, RP11-191H23.1, AC092646.1, FAM181B, IFNW1, OR5V1, AC008072.1, POTEC, DNAH6, ARHGAP15

Transcription factor: PAX4 (paired box 4)
